pofut1
Homo sapiens, Harmonizome dataset GeneRIF Biological Term Annotations

protein O-fucosyltransferase 1. This gene encodes a member of the glycosyltransferase O-Fuc family. This enzyme adds O-fucose through an O-glycosidic linkage to conserved serine or threonine residues in the epidermal growth factor-like repeats of a number of cell surface and secreted proteins. O-fucose glycans are involved in ligand-induced receptor signaling. Alternative splicing of this gene results in two transcript variants encoding different isoforms. [provided by RefSeq, Jul 2008] (NCBI Entrez Gene Database, 23509)

Set type: biological term
Association: gene-biological term associations from literature-supported statements describing functions of genes
Measurement: association by literature curation

Genes (3):
POGLUT1, NOTCH1, POFUT1
